Diamond-Blackfan anemia 18
Homo sapiens, Alliance of Genome Resources disease annotations

A Diamond-Blackfan anemia that has material basis in heterozygous mutation in the RPL18 gene on chromosome 19q13.33.

Identifier: DOID:0111896
Synonyms: DBA18; RPL18-RELATED CONDITION; RPL18-related Diamond-Blackfan anemia
Parent terms: is a autosomal dominant disease; is a Diamond-Blackfan anemia
Evidence codes: IAGP association of genotype and phenotype

Associated genes (1):
- RPL18 (ribosomal protein L18): implicated, IAGP
